Transcription factor: Tbx20 (T-box 20)
Species: Mus musculus
Database: TFLink, small-scale evidence

Targets (4):
- Nppa (natriuretic peptide type A): inferred by curator [TRRUST]; PMID 14978031, 29087512
- Nkx2-5 (NK2 homeobox 5): inferred by curator [TRRUST]; PMID 15843409, 29087512
- Mef2c (myocyte enhancer factor 2C): inferred by curator [TRRUST]; PMID 15843409, 29087512
- Tbx2 (T-box 2): inferred by curator [TRRUST]; PMID 29087512, 19661464
